Compound: alosetron
Species: Homo sapiens
Database: DrugCentral

Targets (4):
- CYP1A2 (cytochrome P450 family 1 subfamily A member 2): pIC50 6.218; enzyme
- HTR2B (5-hydroxytryptamine receptor 2B): pKi 7.194; gpcr
- HTR3A (5-hydroxytryptamine receptor 3A): antagonist; mechanism of action; pKi 9.3; ion channel
- KCNH2 (potassium voltage-gated channel subfamily H member 2): pIC50 5.64; ion channel
